Gene list: cellular response to organonitrogen compound (GO:0071417)
Species: Caenorhabditis elegans
Database: WormEnrichr library GO Biological Process 2018
Set type: genes annotated to a Gene Ontology biological process

Genes (9):
daf-11, daf-15, daf-7, gpa-3, impt-1, lmtr-2, raga-1, ragc-1, sesn-1
